Structure: ectodermal placode
Species: Mus musculus
Database: Alliance of Genome Resources curated wild-type expression
Identifier: EMAPA:36750
Parent terms: part of non-neural ectoderm
Child terms with annotated genes: cranial placode (310); non-neurogenic placode (221)
Aspect: anatomical structure
Further genes annotated only to more specific terms: 438

Genes expressed here (1):
- Itgav (integrin alpha V): (TS18, RT-PCR) PMID:42566994
